# ICX5608991

Organism: Homo sapiens
Source: Probes & Drugs

Targets (6):
- ADRA1A (adrenoceptor alpha 1A): cellular pActivity 7.4
- DRD2 (dopamine receptor D2): biochemical pActivity 7.85
- DRD4 (dopamine receptor D4): cellular pActivity 8.4
- HTR1A (5-hydroxytryptamine receptor 1A): biochemical pActivity 9.52; cellular pActivity 9.09
- HTR1D (5-hydroxytryptamine receptor 1D): cellular pActivity 7.6
- HTR2B (5-hydroxytryptamine receptor 2B): cellular pActivity 7.34
